Organism: Arabidopsis thaliana
Source: Plant Cistrome DAP-seq (O'Malley et al. 2016)
Assay: DAP-seq on native, methylated leaf genomic DNA
Peaks: 2067
Target rule: peak summit from 1,000 bp upstream to 200 bp downstream of the gene start

Genes with a peak near their start (771):
4CL3, ABCB1, ABCG23, ABCG6, ABCI13, ACA11, ACBP6, ACLA-2, ACS10, ACT12, ACX2, ADT6, AGL61, AGL77, AHP3, AKR2B, AL2, AMT1;3, AO4, APC4, APG5, ARI8, arpc2b, ASB1, ASD1,
ASF1B, AT1G01350, AT1G01570, AT1G02110, AT1G03520, AT1G04770, AT1G05136, AT1G05270, AT1G05380, AT1G06000, AT1G06010, AT1G06340, AT1G06550, AT1G06560, AT1G06645, AT1G06650, AT1G07220, AT1G07450, AT1G07460, AT1G07795, AT1G10440, AT1G11200, AT1G11230, AT1G11660, AT1G11990,
AT1G12000, AT1G12451, AT1G12460, AT1G12570, AT1G13350, AT1G14225, AT1G14230, AT1G14430, AT1G14688, AT1G15002, AT1G15010, AT1G15250, AT1G15260, AT1G15385, AT1G16000, AT1G17430, AT1G18735, AT1G19190, AT1G19930, AT1G21440, AT1G21470, AT1G21530, AT1G21740, AT1G23300, AT1G23560,
AT1G23640, AT1G23650, AT1G23724, AT1G24010, AT1G24030, AT1G24130, AT1G24560, AT1G26370, AT1G28281, AT1G28815, AT1G29880, AT1G30080, AT1G30590, AT1G30730, AT1G30930, AT1G31720, AT1G32172, AT1G32290, AT1G32530, AT1G34040, AT1G34418, AT1G35180, AT1G35181, AT1G36675, AT1G36990,
AT1G44542, AT1G44970, AT1G45231, AT1G47480, AT1G47940, AT1G48450, AT1G48460, AT1G48570, AT1G49800, AT1G49990, AT1G51745, AT1G52470, AT1G52820, AT1G52825, AT1G54610, AT1G56385, AT1G56700, AT1G59790, AT1G62680, AT1G63100, AT1G63230, AT1G64370, AT1G64680, AT1G65200, AT1G65870,
AT1G66110, AT1G66245, AT1G67328, AT1G67700, AT1G68660, AT1G69150, AT1G72240, AT1G72820, AT1G72950, AT1G73350, AT1G73530, AT1G73820, AT1G74820, AT1G75290, AT1G76065, AT1G76070, AT1G76170, AT1G76550, AT1G77620, AT1G78030, AT1G78560, AT1G78930, AT1G79640, AT1G80530, AT2G01010,
AT2G01023, AT2G01330, AT2G05812, AT2G07687, AT2G08986, AT2G14460, AT2G14860, AT2G14870, AT2G16870, AT2G17020, AT2G17030, AT2G18465, AT2G18560, AT2G18720, AT2G18770, AT2G19080, AT2G19385, AT2G20150, AT2G21430, AT2G22370, AT2G22960, AT2G23450, AT2G24530, AT2G24830, AT2G24834,
AT2G25280, AT2G25670, AT2G25970, AT2G26090, AT2G28540, AT2G28940, AT2G29040, AT2G29210, AT2G29340, AT2G29600, AT2G29710, AT2G30150, AT2G30350, AT2G30720, AT2G30730, AT2G31141, AT2G31210, AT2G31730, AT2G32430, AT2G32487, AT2G33175, AT2G33360, AT2G33705, AT2G33710, AT2G34186,
AT2G34190, AT2G36210, AT2G36290, AT2G36295, AT2G36860, AT2G37030, AT2G37200, AT2G37478, AT2G37480, AT2G40070, AT2G40116, AT2G41473, AT2G41640, AT2G42835, AT2G43261, AT2G44130, AT2G44430, AT2G44660, AT2G46160, AT2G46550, AT2G47500, AT3G02160, AT3G02420, AT3G02590, AT3G02880,
AT3G03773, AT3G04360, AT3G04440, AT3G04540, AT3G04650, AT3G05425, AT3G05640, AT3G06170, AT3G06390, AT3G06470, AT3G07010, AT3G07300, AT3G07320, AT3G07910, AT3G08890, AT3G09010, AT3G09310, AT3G09980, AT3G11100, AT3G11780, AT3G11800, AT3G12170, AT3G12760, AT3G13226, AT3G13228,
AT3G13590, AT3G13857, AT3G15040, AT3G15070, AT3G15080, AT3G16210, AT3G16710, AT3G16880, AT3G16940, AT3G17130, AT3G17570, AT3G18450, AT3G19340, AT3G19370, AT3G19810, AT3G20390, AT3G21130, AT3G21330, AT3G22022, AT3G22121, AT3G22436, AT3G23320, AT3G23460, AT3G24600, AT3G25030,
AT3G26730, AT3G26770, AT3G26850, AT3G26950, AT3G27570, AT3G28216, AT3G28220, AT3G28440, AT3G28480, AT3G43270, AT3G44330, AT3G45680, AT3G45965, AT3G46410, AT3G47120, AT3G47130, AT3G48840, AT3G50120, AT3G50123, AT3G50230, AT3G50690, AT3G51400, AT3G51560, AT3G52285, AT3G53890,
AT3G54085, AT3G54250, AT3G54980, AT3G55170, AT3G55180, AT3G57340, AT3G57890, AT3G57910, AT3G58310, AT3G58330, AT3G60340, AT3G60710, AT3G60972, AT3G62270, AT3G62710, AT4G00695, AT4G01023, AT4G01670, AT4G01920, AT4G02300, AT4G03380, AT4G03405, AT4G03420, AT4G05030, AT4G05040,
AT4G05460, AT4G08210, AT4G09810, AT4G09830, AT4G10500, AT4G10510, AT4G10630, AT4G12810, AT4G12870, AT4G13130, AT4G13790, AT4G15240, AT4G15960, AT4G16765, AT4G19645, AT4G21630, AT4G21640, AT4G21926, AT4G22050, AT4G22217, AT4G22485, AT4G22753, AT4G23120, AT4G24060, AT4G24130,
AT4G25030, AT4G26980, AT4G27570, AT4G27740, AT4G27870, AT4G28340, AT4G28350, AT4G28450, AT4G28460, AT4G29970, AT4G30370, AT4G30380, AT4G30975, AT4G31320, AT4G32120, AT4G32295, AT4G32470, AT4G33620, AT4G33865, AT4G34090, AT4G34790, AT4G34960, AT4G35080, AT4G35980, AT4G36945,
AT4G37290, AT4G39470, AT4G39530, AT4G39756, AT4G39970, AT4G40011, AT5G02160, AT5G02580, AT5G03030, AT5G03250, AT5G07020, AT5G07570, AT5G07571, AT5G08075, AT5G10160, AT5G10340, AT5G11225, AT5G11410, AT5G12410, AT5G12440, AT5G12460, AT5G13920, AT5G14150, AT5G14160, AT5G14520,
AT5G14980, AT5G15040, AT5G15200, AT5G16160, AT5G16170, AT5G16720, AT5G16920, AT5G17650, AT5G17795, AT5G19060, AT5G19485, AT5G19670, AT5G19970, AT5G20090, AT5G20100, AT5G20290, AT5G22550, AT5G22670, AT5G23170, AT5G23750, AT5G23840, AT5G24340, AT5G24350, AT5G24370, AT5G24610,
AT5G24760, AT5G25970, AT5G26620, AT5G26690, AT5G26700, AT5G26731, AT5G27330, AT5G27340, AT5G27889, AT5G27890, AT5G27920, AT5G27930, AT5G28500, AT5G29054, AT5G32450, AT5G36280, AT5G36980, AT5G37485, AT5G37490, AT5G37870, AT5G38730, AT5G38810, AT5G39330, AT5G40190, AT5G40270,
AT5G40340, AT5G40500, AT5G41110, AT5G41270, AT5G41630, AT5G42223, AT5G42232, AT5G43530, AT5G43930, AT5G44220, AT5G44360, AT5G44720, AT5G44730, AT5G45360, AT5G45760, AT5G46600, AT5G46810, AT5G47400, AT5G47510, AT5G47700, AT5G47710, AT5G48530, AT5G48790, AT5G51390, AT5G51510,
AT5G51740, AT5G51980, AT5G52330, AT5G52380, AT5G54148, AT5G55010, AT5G56350, AT5G56700, AT5G56770, AT5G57080, AT5G58620, AT5G58790, AT5G59790, AT5G61300, AT5G61865, AT5G62210, AT5G62350, AT5G63350, AT5G64401, AT5G65030, AT5G65120, AT5G65300, AT5G66005, AT5G66310, AT5G67200,
ATA1, ATCAD4, ATERDJ3B, ATG8C, ATMAP65-6, ATPMEPCRB, ATPXG2, ATXR6, B120, BAG6, BASS2, BCAT-1, BCAT4, BCE2, BFN1, BGAL8, BIO1, BOU, BPS1, BRL1, bZIP42, C4H, CASP5, CB5-B, CBL1,
CCoAOMT1, CDKC;1, CDKD1;1, CEL5, CER9, CHIL, CHR11, CINV2, CIPK18, CKS, CLE6, CNGC7, COBL1, CP12-3, cpHsc70-2, CPK23, CPK27, CPK31, cPT5, CRK12, CRK37, CRLK1, CRR4, CYCP3;2, CYP71A28,
CYP721A1, CYP79B3, CYP81D5, CYP83A1, CYP96A11, CYP96A4, CYP96A9, CYSC1, DAD2, DEG9, DET1, DRL1, DRP5A, ECT1, EIF4G, EMB1144, EMB1586, EMB2024, EMB2745, EMB2775, ERF1, ESP, EXO70A2, EXP3, FAD6,
Fes1C, FIB, FIP2, FLS3, FMN/FHY, FMO GS-OX1, FRS8, G18F, G2484-1, GA2OX4, GCL1, GEA6, GH9B8, GolS10, GRP20, GSL8, GSR2, GulLO1, HAG2, HAI3, HBP5, HCD1, HCT, HISN6B, HKL1,
HSL2, IAA15, IAA28, ILA, IMPA-5, IP5PII, IQD25, IQD3, IREG3, KAB1, KAT5, KCS6, LACS9, LAP1, LBD20, LCR27, LCR29, LCR82, LOG2, LOG5, LOX6, LPR1, LRB1, LYM3, LysoPL2,
MAPR3, MCM3, MEE3, MEE32, MEE69, MEI1, Mfl1, MFP2, MHK, MIND, MIOX1, MIR156b, MIR169m, MIR169n, MIR396b, MIR413, MIR835, MLP423, MOS1, MPC, MPK1, MS2, MSD1, MSH4, MSP2,
MT1C, MTHFR1, MTHFR2, MYB11, MYB3, MYB43, MYB6, MYB84, MYB89, NAC001, NAC049, NADK3, NF-YA6, NF-YC9, NGA2, NIT1, NUDT24, NUDT5, OBP1, OCT6, OPR2, OTS2, PAL4, PBG1, PBL1,
PDF1A, PDLP4, PES1, PEX3-1, PGN, PGSIP5, PIRL2, PLC1, PP2A-2, PRHA, PROPEP3, PSD3, PTR5, PTR6, PUP3, PUX4, PVA12, QQT1, QRT3, QWRF8, RABA4D, RECQSIM, REV3, RHA1, RHM1,
rps15ab, RRA2, RS40, RTFL15, RTFL5, RUL1, RUS6, RWA4, RWP1, S1P, SAM-2, SCL30, scpl25, scpl28, scpl39, scpl48, SD2-5, SDG40, SEC15B, SERAT1;1, SETH5, SHM7, SHT, SIEL, SK2,
SKP1, SLAH1, SNL6, SNRK2.7, SP1L4, SPL11, SQP1, SRO1, SS2, STP12, SULTR1;2, SUT4, SYP132, TBL39, TBL8, TET14, TET16, TIL1, TIM23-3, TPD1, TPR5, TRX-M4, TSBtype2, TT4, TTG2,
TUA3, UBC30, UBP18, UBQ3, UGT72B3, UGT78D1, UGT89B1, ULT2, UMAMIT1, UMAMIT8, VAMP714, VAMP725, VAMP727, VEP1, WDR5b, WLIM1, WRKY39, WRKY56, WRKY65, XT1, ZFP8

Regulon: MYB121 binding targets
Family: MYB
Product: myb domain protein 121
GEO sample: GSM1925429
